Organism: Homo sapiens
Source: Enrichr library GeDiPNet 2023
Set type: genes associated with a disease
Resource: http://gedipnet.bicnirrh.res.in/

Genes (11):
- COA3 (cytochrome c oxidase assembly factor 3)
- COX10 (cytochrome c oxidase assembly factor heme A:farnesyltransferase COX10)
- COX14 (cytochrome c oxidase assembly factor COX14)
- COX20 (cytochrome c oxidase assembly factor COX20)
- COX4I1 (cytochrome c oxidase subunit 4I1)
- COX5A (cytochrome c oxidase subunit 5A)
- COX6A2 (cytochrome c oxidase subunit 6A2)
- COX6B1 (cytochrome c oxidase subunit 6B1)
- COX8A (cytochrome c oxidase subunit 8A)
- MTCO2P12 (MT-CO2 pseudogene 12)
- PET117 (PET117 cytochrome c oxidase chaperone)

Gene list: Isolated Cytochrome C Oxidase Deficiency
